1-Ethyl-1-nitrosourea
Homo sapiens, DSigDB

Evidence: text mining of abstracts

Genes named with it (5):
- CASP3 (caspase 3): PMID 21594953, 21116635, 21116635, 21305608, 21114916, 24032679
- DDR2 (discoidin domain receptor tyrosine kinase 2): PMID 23224994, 22167887, 23792374, 22167886, 22167888, 21277384
- PIGA (phosphatidylinositol glycan anchor biosynthesis class A): PMID 22730214, 21910140, 22167887, 22167885, 21729764, 23792374
- RHO (rhodopsin): PMID 22481856, 21498792, 21436282, 23633653, 22701298, 24106123
- SPTB (spectrin beta, erythrocytic): PMID 22723917, 22723917, 21193012, 21193012, 24688720, 24688720
